mandibular arch skeleton
Danio rerio, ZFIN single-gene phenotypes, by affected structure or process

Skeletal and cartilaginous elements of the first pharyngeal arch.

Identifier: ZFA:0001227
Synonyms: jaw; jaw cartilage; jaws; oral jaw skeleton; pharyngeal arch 1 skeleton
Parent terms: is a anatomical entity; is a anatomical cluster; part of splanchnocranium; part of pharyngeal arch 1
Child terms with annotated genes: palatoquadrate arch (188); ventral mandibular arch (400)
Aspect: zebrafish anatomy
Further genes annotated only to more specific terms: 313

Genes whose perturbation gives this phenotype (303):
- unm_ts40: (aplastic) unm_ts40<ts40/ts40> ZDB-PUB-970210-19
- cox5ab: (decreased size) WT + MO1-cox5ab ZDB-PUB-070907-25
- usp48: (decreased size) AB + MO1-usp48 ZDB-PUB-170430-8
- kif5ba (kinesin family member 5B, a): (chondrocyte position) kif5ba<ae12/ae12> ZDB-PUB-170718-1; (protruding) kif5ba<ae12/ae12> ZDB-PUB-170718-1
- cox5aa: (decreased size) WT + MO1-cox5aa ZDB-PUB-070907-25
- unm_to273c: (decreased size) unm_to273c<to273c/to273c> ZDB-PUB-970210-29; (drooping) unm_to273c<to273c/to273c> ZDB-PUB-970210-29
- ddx39ab: (morphology) ddx39ab<nju203Gt/nju203Gt> ZDB-PUB-180418-14
- smo: (aplastic) smo<hi1640Tg> ZDB-PUB-010814-7; (aplastic) smo<hi229Tg> ZDB-PUB-010814-7
- ccna2: (decreased size) ccna2<hi2696Tg/hi2696Tg> ZDB-PUB-111117-46
- myo1hb: (decreased size) TU + MO1-myo1hb ZDB-PUB-180710-16; (decreased amount) TU + MO1-myo1hb ZDB-PUB-180710-16; (malformed) TU + MO1-myo1hb ZDB-PUB-180710-16
- rab18a: (immature) WT + MO2-rab18a ZDB-PUB-110512-8; (immature) WT + MO1-rab18a ZDB-PUB-110512-8
- dlx3b: (joint absent) WT + MO1-dlx3b ZDB-PUB-060517-6
- furinb (furin, paired basic amino acid cleaving enzyme b): (joint absent) WT + MO1-furinb ZDB-PUB-060517-6
- sec61a1a: (decreased size) sec61a1a<c163/c163> (AB) ZDB-PUB-111011-18; (decreased size) AB + MO1-sec61a1a ZDB-PUB-111011-18; (extracellular matrix sparse) sec61a1a<c163/c163> (AB) ZDB-PUB-111011-18; 1 more
- dhrs9 (dehydrogenase/reductase 9): (absent) WT + MO2-dhrs9 ZDB-PUB-050623-9; (absent) WT + MO1-dhrs9 ZDB-PUB-050623-9
- alx1: (absent) WT + MO2-alx1 ZDB-PUB-121019-16; (absent) WT + MO1-alx1 ZDB-PUB-121019-16
- ints7: (shape) ints7<hi1548Tg/hi1548Tg> ZDB-PUB-020521-9
- unm_tg279: (hypoplastic) unm_tg279<tg279/tg279> ZDB-PUB-970210-19; (decreased size) unm_tg279<tg279/tg279> ZDB-PUB-970210-29
- unm_ty17b: (decreased size) unm_ty17b<ty17b/ty17b> ZDB-PUB-970210-29
- fac: (decreased size) fac<tj13/tj13> ZDB-PUB-970210-29; (morphology) fac<tj13/tj13> ZDB-PUB-970210-16
- gnptab: (morphology) WT + MO2-gnptab ZDB-PUB-130708-62; (decreased length) WT + MO2-gnptab ZDB-PUB-141217-9; (flattened) WT + MO2-gnptab ZDB-PUB-141217-9
- vcpip1: (decreased size) AB + MO1-vcpip1 ZDB-PUB-170430-8
- orc1: (hypoplastic) AB + MO2-orc1 + MO3-orc1 ZDB-PUB-110317-7; (hypoplastic) AB + MO1-orc1 ZDB-PUB-110317-7
- sbd: (morphology) sbd<tm337c/tm337c> ZDB-PUB-970210-17
- puz: (decreased size) puz<tp49c/tp49c> ZDB-PUB-970210-29
- slc25a1a: (decreased size) WT + MO1-slc25a1a ZDB-PUB-121105-10
- ftt: (decreased size) ftt<tft9/tft9> (AB) ZDB-PUB-110119-23
- unm_tq235b: (hypoplastic) unm_tq235b<tq235b/tq235b> ZDB-PUB-970210-19; (decreased size) unm_tq235b<tq235b/tq235b> ZDB-PUB-970210-29
- mib1: (increased thickness) mib1<hi904Tg/hi904Tg> ZDB-PUB-040708-1
- prdm5: (morphology) TU + MO2-prdm5 ZDB-PUB-090204-19
- unm_te356b: (aplastic) unm_te356b<te356b/te356b> ZDB-PUB-970210-19
- twist2: (protruding) twist2<zf3421/+> (AB) ZDB-PUB-201208-19
- ruvbl2: (decreased size) ruvbl2<fw039k/fw039k> ZDB-PUB-021204-1
- ptpn11a: (non-functional) WT + MO4-ptpn11a ZDB-PUB-200802-4
- srcap: (morphology) TU + MO1-srcap ZDB-PUB-180223-37; (morphology) srcap<zf2135/zf2135> ZDB-PUB-180223-37
- unm_ty224: (decreased size) unm_ty224<ty224/ty224> ZDB-PUB-970210-29
- rfc2: (morphology) rfc2<ck179a/ck179a> ZDB-PUB-241008-4
- ccn2a: (morphology) AB + MO4-ccn2a ZDB-PUB-241018-11; (decreased size) WT + MO1-ccn2a ZDB-PUB-060906-26; (decreased size) WT + MO2-ccn2a ZDB-PUB-060906-26
- unm_tp230: (decreased size) unm_tp230<tp230/tp230> ZDB-PUB-970210-29; (hypoplastic) unm_tp230<tp230/tp230> ZDB-PUB-970210-19
- naca: (aplastic) naca<hi5Tg/hi5Tg> ZDB-PUB-991102-1
- furina: (joint absent) WT + MO1-furina ZDB-PUB-060517-6; (joint absent) furina<b963/b963> ZDB-PUB-060517-6; (open) furina<pku338/pku338> ZDB-PUB-211009-4; 5 more
- stat3 (signal transducer and activator of transcription 3 (acute-phase response factor)): (morphology) stat3<mdu36/mdu36> ZDB-PUB-240111-21; (morphology) stat3<mdu35/mdu35> ZDB-PUB-240111-21
- unm_tw17a: (aplastic) unm_tw17a<tw17a/tw17a> ZDB-PUB-970210-19
- unm_th9: (decreased size) unm_th9<th9/th9> ZDB-PUB-970210-29
- tnfaip3: (decreased size) AB + MO1-tnfaip3 ZDB-PUB-170430-8
- zfhx4: (shape) AB/TL + CRISPR1-zfhx4 + CRISPR2-zfhx4 + CRISPR3-zfhx4 + CRISPR4-zfhx4 + CRISPR5-zfhx4 ZDB-PUB-241220-1; (decreased length) AB/TL + MO1-zfhx4 ZDB-PUB-241220-1; (shape) AB/TL + MO1-zfhx4 ZDB-PUB-241220-1; 1 more
- aldh1a2: (malformed) WT + MO1-aldh1a2 + MO4-tp53 ZDB-PUB-111130-16
- b4galt7: (morphology) b4galt7<hi4063aTg/hi4063aTg> ZDB-PUB-040708-1; (morphology) b4galt7<hi1516Tg/hi1516Tg> ZDB-PUB-040708-1
- znf526: (malformed) AB + CRISPR1-znf526 + CRISPR2-znf526 ZDB-PUB-210106-29
- klf6a: (decreased size) gz15Tg + MO3-klf6a ZDB-PUB-100504-13
- cald1b: (morphology) WT + MO1-cald1b ZDB-PUB-081105-18
- dlst: (protruding) dlst<hi1903cTg/hi1903cTg> ZDB-PUB-040708-1
- fgfrl1b: (decreased size) WT + MO2-fgfrl1b ZDB-PUB-061020-7
- unm_ty7c: (decreased size) unm_ty7c<ty7c/ty7c> ZDB-PUB-970210-29
- slc25a24l (solute carrier family 25 member 24, like): (decreased size) slc25a24l<hi4063bTg/hi4063bTg> ZDB-PUB-040708-1; (protruding) slc25a24l<hi4063bTg/hi4063bTg> ZDB-PUB-040708-1
- znf385c (zinc finger protein 385C): (atrophied) ba2Tg + MO1-znf385c ZDB-PUB-150201-4; (atrophied) WT + MO1-znf385c ZDB-PUB-150201-4
- pitx2: (malformed) WT + MO6-pitx2 ZDB-PUB-111130-16; (morphology) WT + MO4-pitx2 ZDB-PUB-120207-8
- trnt1: (morphology) trnt1<hg39/hg39> ZDB-PUB-180305-2; (morphology) trnt1<hg38/hg38> ZDB-PUB-180305-2
- pdha1a: (cartilage development decreased occurrence) TU + MO1-pdha1a ZDB-PUB-170412-6
- rab11fip4a: (physical object quality) WT + MO1-rab11fip4a ZDB-PUB-060210-4
- unm_tm102e: (decreased size) unm_tm102e<tm102e/tm102e> ZDB-PUB-970210-29
- rbm19: (hypoplastic) rbm19<fw07g/fw07g> (TL) ZDB-PUB-030728-19; (structure) rbm19<fw07g/fw07g> (TL) ZDB-PUB-030728-19
- mysm1: (decreased size) AB + MO1-mysm1 ZDB-PUB-170430-8
- gpc4: (chondrocyte position) gpc4<fr6/fr6> ZDB-PUB-170718-1; (chondrocyte morphology) gpc4<fr6/fr6> ZDB-PUB-170718-1
- plod3: (malformed) plod3<vu222/vu222> ZDB-PUB-191102-11
- rab18b: (malformed) WT + MO2-rab18b ZDB-PUB-110512-8; (immature) WT + MO2-rab18b ZDB-PUB-110512-8
- uhrf1: (morphology) uhrf1<hi272Tg>; gz15aTg ZDB-PUB-150108-8; (increased amount) uhrf1<hi272Tg/hi272Tg> ZDB-PUB-170713-9; (cell death increased process quality) uhrf1<hi272Tg> ZDB-PUB-150108-8
- rgp1: (decreased length) rgp1<vmc4/vmc4> (AB) ZDB-PUB-230228-32; (decreased length) rgp1<vmc6/vmc6> (AB) ZDB-PUB-230228-32; (decreased length) rgp1<vmc5/vmc5> (AB) ZDB-PUB-230228-32
- ercc2: (malformed) ercc2<whu312/whu312> ZDB-PUB-220907-37
- unm_tg239a: (decreased size) unm_tg239a<tg239a/tg239a> ZDB-PUB-970210-29
- cyp26b1: (malformed) cyp26b1<ti230g/ti230g> ZDB-PUB-081022-35; (decreased width) cyp26b1<ti230g/ti230g> ZDB-PUB-081022-35; (malformed) WT + MO3-cyp26b1 ZDB-PUB-070711-40
- edn1: (increased amount) edn1<tf216b/tf216b> (TU) ZDB-PUB-180124-2; (joint absent) edn1<tf216b/tf216b> ZDB-PUB-060517-6; (joint absent) WT + MO1-edn1 ZDB-PUB-060517-6
- vdra: (hypoplastic) vdr<tft100/tft100> (AB) ZDB-PUB-110119-23
- dkc1: (absent) dkc1<elu1/elu1> (TU) ZDB-PUB-200620-13
- unm_tt227c: (decreased size) unm_tt227c<tt227c/tt227c> ZDB-PUB-970210-29
- rbx1: (malformed) rbx1<bns148/bns148> ZDB-PUB-210808-13
- ric8b: (increased thickness) ric8b<hi2039aTg/hi2039aTg> ZDB-PUB-040708-1
- snord26: (hypoplastic) WT + MO1-snord26 ZDB-PUB-110920-7
- unm_to15d: (aplastic) unm_to15d<to15d/to15d> ZDB-PUB-970210-19
- kcnj10a (potassium inwardly rectifying channel subfamily J member 10a): (movement quality) TL + MO1-kcnj10a ZDB-PUB-130402-14
- unm_tn14: (decreased size) unm_tn14<tn14/tn14> ZDB-PUB-970210-29; (morphology) unm_tn14<tn14/tn14> ZDB-PUB-970210-33
- atp6v1e1b: (shape) atp6v1e1b<hi577aTg/hi577aTg> ZDB-PUB-020521-9
- foxl1: (shortened) foxl1<nfl1/nfl1> (AB) ZDB-PUB-220728-10; (circular) foxl1<nfl1/nfl1> (AB) ZDB-PUB-220728-10
- dnmt1 (DNA methyltransferase 1): (aplastic) WT + MO4-dnmt1 ZDB-PUB-061222-14
- psm7: (protruding) psm7<zf123/zf123> (AB) ZDB-PUB-080826-21
- unm_te322: (hypoplastic) unm_te322<te322/te322> ZDB-PUB-970210-19
- stmp1: (malformed) WT + MO1-stmp1 ZDB-PUB-121030-2
- s1pr2: (hypoplastic) s1pr2<m93/m93> ZDB-PUB-120106-5; (mislocalised) s1pr2<m93/m93> ZDB-PUB-120106-5; (shape) s1pr2<m93/m93> ZDB-PUB-120106-5; 1 more
- vars1: (decreased size) vars1<lv101/lv101> ZDB-PUB-190214-3
- wdr1: (protruding) wdr1<hi1532aTg/hi1532aTg> ZDB-PUB-040708-1
- josd1: (decreased size) AB + MO1-josd1 ZDB-PUB-170430-8
- usp25: (decreased size) AB + MO1-usp25 ZDB-PUB-170430-8
- thrb: (has fewer parts of type cartilage element) AB + MO4-thrb ZDB-PUB-160124-1
- unm_tn20c: (decreased size) unm_tn20c<tn20c/tn20c> ZDB-PUB-970210-29
- josd2: (decreased size) AB + MO1-josd2 ZDB-PUB-170430-8
- cops6: (decreased size) AB + MO1-cops6 ZDB-PUB-170430-8
- usp20: (decreased size) AB + MO1-usp20 ZDB-PUB-170430-8
- ser: (morphology) ser<tk18/tk18> ZDB-PUB-970210-16; (sloped downward) ser<tk18/tk18> ZDB-PUB-970210-29; (decreased size) ser<tk18/tk18> ZDB-PUB-970210-29
- dcaf7: (morphology) WT + MO1-dcaf7 + MO2-dcaf7 ZDB-PUB-161124-5; (aplastic) dcaf7<hi3812Tg/hi3812Tg> ZDB-PUB-040708-1; (cartilaginous joint morphology) dcaf7<hi3812Tg/hi3812Tg> ZDB-PUB-060616-39
- tfap2a: (disorganized) tfap2a<ts213/ts213> ZDB-PUB-090518-13; (protruding) tfap2a<ts213/ts213> ZDB-PUB-090518-13; (malformed) ir937Tg + MO3-tfap2a ZDB-PUB-070907-12; 2 more
- nop14 (NOP14 nucleolar protein homolog (yeast)): (aplastic) nop14<hi63Tg/hi63Tg> ZDB-PUB-991102-1
- fgfr3: (asymmetrical) fgfr3<zf3388/zf3388> (AB) ZDB-PUB-200710-20; (malformed) fgfr3<zf3388/zf3388> (AB) ZDB-PUB-200710-20; (asymmetrical) fgfr3<zf3389/zf3389> (AB) ZDB-PUB-200710-20; 1 more
- unm_tx239: (morphology) unm_tx239<tx239/tx239> ZDB-PUB-970210-21
- unm_tm83c: (decreased size) unm_tm83c<tm83c/tm83c> ZDB-PUB-970210-29
- chrd (chordin): (morphology) chrd<tm84/tm84> ZDB-PUB-970210-21
- paf1: (decreased size) zc7Tg + MO1-paf1 ZDB-PUB-191201-2
- slc35d1a: (decreased length) slc35d1a<hi3378Tg/hi3378Tg> ZDB-PUB-040708-1
- thraa: (has fewer parts of type cartilage element) AB + MO4-thraa ZDB-PUB-160124-1; (absent) WT + MO2-thraa ZDB-PUB-121205-29
- foxd3: (disorganized) foxd3<zdf10/zdf10> ZDB-PUB-090518-13; (protruding) foxd3<zdf10/zdf10> ZDB-PUB-090518-13
- myo1ha: (decreased size) TU + MO1-myo1ha ZDB-PUB-180710-16; (decreased amount) TU + MO1-myo1ha ZDB-PUB-180710-16; (malformed) TU + MO1-myo1ha ZDB-PUB-180710-16
- surf1: (decreased size) WT + MO1-surf1 ZDB-PUB-070907-25
- usp7: (decreased size) AB + MO1-usp7 ZDB-PUB-170430-8
- btm: (decreased length) btm<t3404/t3404> ZDB-PUB-180421-2
- usp18: (decreased size) AB + MO1-usp18 ZDB-PUB-170430-8
- hmgcs1: (decreased size) hmgcs1<vu57/vu57> (AB) ZDB-PUB-140513-462
- radil: (decreased size) WT + MO1-radil ZDB-PUB-070827-2; (malformed) WT + MO1-radil ZDB-PUB-070827-2
- mpc1: (cartilage development decreased occurrence) TU + MO1-mpc1 ZDB-PUB-170412-6
- slc35b2: (decreased size) slc35b2<to216z/to216z> ZDB-PUB-970210-29; (increased thickness) slc35b2<to216z/to216z> ZDB-PUB-970210-29; (decreased length) slc35b2<to216z/to216z> ZDB-PUB-970210-29
- ufd1l: (increased thickness) ufd1l<hi3471Tg/hi3471Tg> ZDB-PUB-040708-1; (morphology) ufd1l<hi3471Tg/hi3471Tg> ZDB-PUB-180511-4
- ger: (decreased size) ger<tc11c/tc11c> ZDB-PUB-970210-29; (necrotic) ger<tc11c/tc11c> ZDB-PUB-970210-29
- ltbp1: (decreased amount) TU + MO1-ltbp1 ZDB-PUB-220324-9; (muscle decreased amount) TU + MO1-ltbp1 ZDB-PUB-220324-9; (malformed) TU + MO1-ltbp1 ZDB-PUB-220324-9
- snapc4: (malformed) snapc4<m1045/m1045> (AB) ZDB-PUB-120416-6
- rspo3: (osteoclast active) rspo3<zf3495/zf3495> ZDB-PUB-210314-3
- sp7: (bone mineralization disrupted) sp7<hu2790/hu2790> ZDB-PUB-180208-3
- unm_tl43f: (aplastic) unm_tl43f<tl43f/tl43f> ZDB-PUB-970210-19
- hdac4: (decreased length) hdac4<aik3/aik3> (AB) ZDB-PUB-190116-6
- otx2b: (shortened) WT + MO3-otx2b ZDB-PUB-120514-16
- wnt5b: (chondrocyte position) wnt5b<ta98/ta98> ZDB-PUB-170718-1; (chondrocyte morphology) wnt5b<ta98/ta98> ZDB-PUB-170718-1
- linc.phox2bb: (malformed) linc.phox2bb<a177/a177> (AB/TL) ZDB-PUB-190109-13
- unm_ty5: (decreased size) unm_ty5<ty5/ty5> ZDB-PUB-970210-29
- extl3: (morphology) extl3<tg308c/tg308c> ZDB-PUB-970210-21; (decreased length) extl3<tp67z/tp67z> ZDB-PUB-970210-29; (increased thickness) extl3<tp67z/tp67z> ZDB-PUB-970210-29; 39 more
- acvr2aa: (disorganized) WT + MO1-acvr2aa ZDB-PUB-050701-3; (decreased length) WT + MO1-acvr2aa ZDB-PUB-050701-3
- ddb1: (morphology) ddb1<kh43/kh43> ZDB-PUB-210815-5
- unm_tt227d: (hypoplastic) unm_tt227d<tt227d/tt227d> ZDB-PUB-970210-19
- unm_ty54x: (quality) unm_ty54x<ty54x> (TU) ZDB-PUB-060503-2
- mif: (malformed) WT + MO3-mif ZDB-PUB-071219-3
- unm_tft131: (aplastic) unm_tft131<tft131/tft131> (AB) ZDB-PUB-110119-23; (hypoplastic) unm_tft131<tft131/tft131> (AB) ZDB-PUB-110119-23
- olfm1a: (aplastic) WT + MO1-olfm1a ZDB-PUB-080801-19
- ptch2: (malformed) ptch2<tc294z/tc294z> ZDB-PUB-080519-2
- cog4: (decreased size) cog4<b1311/+>; cog4<b1312/+> ZDB-PUB-190515-5
- disp1: (hypoplastic) disp1<tm15a/tm15a> ZDB-PUB-091215-20; (joint malformed) disp1<tm15a/tm15a> ZDB-PUB-091215-20
- exoc2: (increased thickness) exoc2<hi96Tg/hi96Tg> ZDB-PUB-040708-1
- mkks: (decreased size) WT + MO1-mkks ZDB-PUB-080501-6
- dmrt2b (doublesex and mab-3 related transcription factor 2b): (morphology) TU + MO3-dmrt2b ZDB-PUB-181021-1; (decreased size) TU + MO3-dmrt2b ZDB-PUB-181021-1; (decreased size) dmrt2b<ioz21/ioz21> (TU) ZDB-PUB-181021-1
- col11a2: (movement quality) col11a2<sa18324/sa18324> ZDB-PUB-180927-4; (morphology) col11a2<sa18324/sa18324> ZDB-PUB-180927-4; (chondrocyte immature) col11a2<sa18324/sa18324> ZDB-PUB-180927-4; 2 more
- mtc: (morphology) mtc<ta221/ta221> ZDB-PUB-970210-20
- sdad1: (aplastic) sdad1<hi297Tg/hi297Tg> ZDB-PUB-040708-1
- rerea (arginine-glutamic acid dipeptide (RE) repeats a): (decreased size) rerea<tb210/tb210> ZDB-PUB-970210-29; (decreased size) rerea<tw220c/tw220c> ZDB-PUB-970210-29; (decreased length) rerea<tb210/tb210> ZDB-PUB-970210-29; 2 more
- knz: (decreased size) knz<tft78/tft78> (AB) ZDB-PUB-110119-23
- gfi1b: (dysplastic) la2Tg + MO1-gfi1b ZDB-PUB-120927-6
- hyd: (decreased size) hyd<m205/m205> (AB) ZDB-PUB-970210-31
- unm_tl17a: (decreased size) unm_tl17a<tl17a/tl17a> ZDB-PUB-970210-29
- nrg2a: (morphology) nrg2a<mn0237Gt/mn0237Gt> ZDB-PUB-170510-5
- psmd7: (decreased size) AB + MO1-psmd7 ZDB-PUB-170430-8
- unm_tj229g: (decreased size) unm_tj229g<tj229g/tj229g> ZDB-PUB-970210-29; (hypoplastic) unm_tj229g<tj229g/tj229g> ZDB-PUB-970210-19
- unm_tm46b: (decreased size) unm_tm46b<tm46b/tm46b> ZDB-PUB-970210-29; (morphology) unm_tm46b<tm46b/tm46b> ZDB-PUB-970210-36
- usp36: (decreased size) AB + MO1-usp36 ZDB-PUB-170430-8
- unm_tv60c: (decreased size) unm_tv60c<tv60c/tv60c> ZDB-PUB-970210-29
- unm_tp46: (decreased size) unm_tp46<tp46/tp46> ZDB-PUB-970210-29
- unm_ty118a: (morphology) unm_ty118a<ty118a/ty118a> ZDB-PUB-970210-21
- gata5: (malformed) WIK + CRISPR4-gata5 + CRISPR5-gata5 + CRISPR6-gata5 ZDB-PUB-220514-8
- b3gat3: (morphology) b3gat3<hi307Tg/hi307Tg> ZDB-PUB-040708-1; (decreased length) b3gat3<hi307Tg/hi307Tg> ZDB-PUB-040708-1; (condensed) b3gat3<hi307Tg/hi307Tg>; y1Tg ZDB-PUB-120809-5; 1 more
- lit: (decreased size) lit<m433/m433> (AB) ZDB-PUB-970210-31
- ccm2: (increased thickness) ccm2<hi296aTg/hi296aTg> ZDB-PUB-040708-1
- unm_to219: (morphology) unm_to219<to219/to219> ZDB-PUB-970210-21
- ext2: (mislocalised posteriorly) ext2<tw25e/tw25e> ZDB-PUB-970210-29; (malformed) ext2<tw25e/tw25e> ZDB-PUB-220914-11; (morphology) ext2<tw25e/tw25e> ZDB-PUB-970210-21; 22 more
- rfc5: (morphology) rfc5<ck171a/ck171a> ZDB-PUB-241008-4
- wnt3a: (aplastic) WT + MO1-wnt3a ZDB-PUB-080306-16
- unm_tw3a: (aplastic) unm_tw3a<tw3a/tw3a> ZDB-PUB-970210-19
- mpi: (morphology) AB + MO1-mpi ZDB-PUB-170624-2; (malformed) AB + MO1-mpi ZDB-PUB-120822-17
- usp21: (decreased size) AB + MO1-usp21 ZDB-PUB-170430-8
- pes1: (decreased size) pes<vu166/vu166>; vu12Tg ZDB-PUB-120306-13; (decreased size) pes<vu166/+>; pes<hi2Tg/+>; vu12Tg ZDB-PUB-120306-13
- fgfrl1a (fibroblast growth factor receptor like 1a): (morphology) WT + MO1-fgfrl1a ZDB-PUB-061020-7
- ric1: (decreased length) ric1<m715/m715> (AB) ZDB-PUB-200115-5; (decreased length) ric1<m713/m713> (AB) ZDB-PUB-200115-5; (decreased length) ric1<m641/m641> (AB) ZDB-PUB-200115-5
- csnk1a1: (shape) csnk1a1<hi1002Tg/hi1002Tg> ZDB-PUB-020521-9; (decreased size) csnk1a1<hi1002Tg/hi1002Tg> ZDB-PUB-040708-1
- usp44: (decreased size) AB + MO1-usp44 ZDB-PUB-170430-8
- kmt2d: (morphology) EKW + MO5-kmt2d ZDB-PUB-180719-8; (morphology) EKW + CRISPR10-kmt2d ZDB-PUB-180719-8; (morphology) kmt2d<rdu1001/rdu1001> ZDB-PUB-180719-8
- hen: (morphology) hen<tq251f/tq251f> ZDB-PUB-970210-21; (morphology) hen<tt209b/tt209b> ZDB-PUB-970210-21; (morphology) hen<tu248/tu248> ZDB-PUB-970210-21
- hspb7 (heat shock protein family B (small) member 7): (malformed) WIK + CRISPR1-hspb7 + CRISPR2-hspb7 + CRISPR3-hspb7 ZDB-PUB-220514-8; (malformed) WIK + CRISPR2-hspb7 ZDB-PUB-220514-8
- insrb: (malformed) WT + MO1-insrb ZDB-PUB-080825-33
- terf2 (telomeric repeat binding factor 2): (protruding) terfa<hi1182Tg/hi1182Tg> ZDB-PUB-020521-9
- zc4h2: (increased mobility) zc4h2<ck035a/ck035a> ZDB-PUB-150610-4
- polr1a: (agenesis) polr1a<hi3639Tg/hi3639Tg> ZDB-PUB-150429-13
- kdm6a: (morphology) EKW + MO2-kdm6a ZDB-PUB-180719-8
- pio: (decreased size) pio<to75a/to75a> ZDB-PUB-970210-29; (decreased size) pio<ts41/ts41> ZDB-PUB-970210-29; (decreased size) pio<tk17/tk17> ZDB-PUB-970210-29; 2 more
- pkd1a: (malformed) WT + MO1-pkd1a ZDB-PUB-100330-18
- uchl3: (decreased size) AB + MO1-uchl3 ZDB-PUB-170430-8
- pitx3: (morphology) WT + MO3-pitx3 ZDB-PUB-110629-33
- sox9a: (morphology) sox9a<tw37/tw37> ZDB-PUB-970210-21
- atp1a1a.1: (morphology) atp1a1a.1<tu236/tu236> ZDB-PUB-970210-17; (morphology) atp1a1a.1<to273a/to273a> ZDB-PUB-970210-17; (morphology) atp1a1a.1<tw3b/tw3b> ZDB-PUB-970210-17; 6 more
- sox32: (size) sox32<ta56/ta56> ZDB-PUB-120106-5; (shape) sox32<ta56/ta56> ZDB-PUB-120106-5; (apoptotic) sox32<ta56/ta56>; el137Tg; kca4Tg/+ ZDB-PUB-120106-5; 1 more
- pold1: (morphology) pold1<th5b/th5b> ZDB-PUB-970210-16; (morphology) pold1<ta53c/ta53c> ZDB-PUB-970210-16; (decreased size) pold1<ta53c/ta53c> ZDB-PUB-970210-29; 7 more
- noc3l (NOC3-like DNA replication regulator): (aplastic) WT + MO2-noc3l ZDB-PUB-090106-2; (aplastic) noc3l<hi1019Tg/hi1019Tg> ZDB-PUB-090106-2; (morphology) noc3l<hi1019Tg/hi1019Tg> ZDB-PUB-090106-2; 1 more
- uchl5: (decreased size) AB + MO1-uchl5 ZDB-PUB-170430-8; (increased thickness) AB + MO1-uchl5 ZDB-PUB-100105-30
- mymk: (flattened) mymk<cl201/cl201> (AB) ZDB-PUB-170707-4
- vwa1: (decreased area) WT + MO2-vwa1 ZDB-PUB-210210-6; (decreased area) WT + CRISPR5-vwa1 + CRISPR6-vwa1 ZDB-PUB-210210-6
- cfl1: (malformed) cfl1<hi3736aTg/hi3736aTg> (AB) ZDB-PUB-100929-28; (malformed) AB + MO1-cfl1 ZDB-PUB-100929-28
- mbtps1: (decreased length) mbtps1<hi1487Tg/hi1487Tg> ZDB-PUB-040708-1
- chaf1b: (degenerate) chaf1b<nt2/nt2> ZDB-PUB-140513-284
- fgf10a: (decreased length) AB + MO3-fgf10a ZDB-PUB-111027-51; (shape) AB + MO3-fgf10a ZDB-PUB-111027-51
- bbs4: (increased width) WT + MO1-bbs4 ZDB-PUB-080501-6; (decreased length) WT + MO1-bbs4 ZDB-PUB-080501-6
- polr1d: (decreased size) polr1d<hi2393Tg/hi2393Tg> ZDB-PUB-160725-1
- wnt9b (wingless-type MMTV integration site family, member 9B): (malformed) AB + MO2-wnt9b ZDB-PUB-151112-9
- arl6ip1: (decreased size) AB + MO2-arl6ip1 ZDB-PUB-120326-14; (decreased size) AB + MO1-arl6ip1 + MO4-tp53 ZDB-PUB-120326-14; (decreased size) AB + MO1-arl6ip1 ZDB-PUB-120326-14
- unm_tc294a: (decreased size) unm_tc294a<tc294a/tc294a> ZDB-PUB-970210-29; (hypoplastic) unm_tc294a<tc294a/tc294a> ZDB-PUB-970210-19
- unm_tc311x: (quality) unm_tc311x<tc311x> (TU) ZDB-PUB-060503-2
- mdn1: (malformed) mdn1<sa1349/+>; mdn1<sa6631/+> (TL) ZDB-PUB-130425-7; (malformed) mdn1<sa6631/sa6631> (TL) ZDB-PUB-130425-7; (malformed) mdn1<sa1349/sa1349> (TL) ZDB-PUB-130425-7
- specc1lb: (malformed) zf393Tg + MO2-specc1lb ZDB-PUB-141031-3
- usp24: (decreased size) AB + MO1-usp24 ZDB-PUB-170430-8
- nop56: (decreased size) nop56<sa12582/sa12582> ZDB-PUB-220827-10; (spatial pattern) nop56<sa12582/sa12582> ZDB-PUB-220827-10
- dul: (decreased size) dul<tu45/tu45> ZDB-PUB-970210-29; (morphology) dul<tu45/tu45> ZDB-PUB-970210-16; (decreased size) dul<th34/th34> ZDB-PUB-970210-29
- unm_tx238f: (decreased size) unm_tx238f<tx238f/tx238f> ZDB-PUB-970210-29
- med14: (quality) med14<s201> ZDB-PUB-060503-2; (morphology) med14<m673/m673> (AB) ZDB-PUB-970210-17; (morphology) med14<m628/m628> (AB) ZDB-PUB-970210-17
- esf1: (malformed) esf1<ouc3/ouc3> (TU) ZDB-PUB-180804-5; (decreased size) esf1<ouc3/ouc3> (TU) ZDB-PUB-180804-5; (malformed) esf1<ouc4/ouc4> (TU) ZDB-PUB-180804-5; 1 more
- scfd1: (chondrocyte decreased amount) scfd1<nju201Gt/nju201Gt> ZDB-PUB-161117-1
- spns2 (SPNS lysolipid transporter 2, sphingosine-1-phosphate): (size) spns2<b1110/b1110> ZDB-PUB-120106-5; (shape) spns2<b1110/b1110> ZDB-PUB-120106-5; (hypoplastic) spns2<b1110/b1110> ZDB-PUB-120106-5; 1 more
- unm_ty19a: (aplastic) unm_ty19a<ty19a/ty19a> ZDB-PUB-970210-19
- cdipt: (malformed) cdipt<hsc158/hsc158> ZDB-PUB-200818-16; (increased thickness) cdipt<hi559Tg/hi559Tg> ZDB-PUB-040708-1
- cep55l: (malformed) WT + MO1-cep55l ZDB-PUB-150211-5; (malformed) cep55l<e48/e48> ZDB-PUB-150211-5
- unm_tc234e: (aplastic) unm_tc234e<tc234e/tc234e> ZDB-PUB-970210-19
- cacna1c: (morphology) WT + MO1-cacna1c + MO2-cacna1c ZDB-PUB-130412-15
- unm_tc11a: (hypoplastic) unm_tc11a<tc11a/tc11a> ZDB-PUB-970210-19
- ham: (morphology) ham<te296c/te296c> ZDB-PUB-970210-21; (morphology) ham<to16/to16> ZDB-PUB-970210-21
- chd7 (chromodomain helicase DNA binding protein 7): (decreased size) TU + MO3-chd7 + MO8-chd7 ZDB-PUB-190507-30
- srrt: (increased thickness) srrt<hi591Tg/hi591Tg> ZDB-PUB-040708-1
- van: (hypoplastic) van<ty6d/ty6d> ZDB-PUB-970210-19
- wnt11f2: (deformed) wnt11f2<tz216/tz216> ZDB-PUB-970210-16
- eif3f: (decreased size) AB + MO1-eif3f ZDB-PUB-170430-8
- med12: (morphology) med12<ta76b/ta76b> ZDB-PUB-970210-17
- hdac1: (aplastic) hdac1<hi1618Tg/hi1618Tg> ZDB-PUB-040708-1; (decreased size) AB + MO1-hdac1 ZDB-PUB-160728-14
- bap1: (decreased size) AB + MO1-bap1 ZDB-PUB-170430-8
- ttc8: (aplastic) WT + MO3-ttc8 ZDB-PUB-080501-6
- neurog1 (neurogenin 1): (morphology) neurog1<hi1059Tg/hi1059Tg> ZDB-PUB-020521-9
- derl1: (morphology) TU + MO1-derl1 ZDB-PUB-101108-19
- mur: (aplastic) mur<th257/th257> ZDB-PUB-970210-19
- gpatch3: (malformed) TU + MO2-gpatch3 ZDB-PUB-170412-5; (malformed) TU + MO1-gpatch3 ZDB-PUB-170412-5; (malformed) TU + MO3-gpatch3 ZDB-PUB-170412-5
- szl: (morphology) szl<tm305/tm305> ZDB-PUB-970210-21
- chsy1: (decreased size) WT + MO1-chsy1 + MO3-chsy1 ZDB-PUB-101209-19
- tbx5b: (morphology) tbx5b<ch3/ch3> (AB) ZDB-PUB-181212-15
- fuh: (quality) fuh<tf244x> (TU) ZDB-PUB-060503-2
- cpamd8: (malformed) WT + CRISPR2-cpamd8 + CRISPR3-cpamd8 ZDB-PUB-200422-75; (malformed) WT + CRISPR4-cpamd8 + CRISPR5-cpamd8 ZDB-PUB-200422-75
- eya1: (shape) eya1<to15b/to15b> ZDB-PUB-970210-20; (morphology) eya1<tm90b/tm90b> ZDB-PUB-970210-20; (shape) eya1<tm90b/tm90b> ZDB-PUB-970210-20; 5 more
- unm_tm42d: (decreased size) unm_tm42d<tm42d/tm42d> ZDB-PUB-970210-29
- pcxb: (cartilage development decreased occurrence) TU + MO1-pcxb ZDB-PUB-170412-6
- kat6a: (duplicated) WT + MO3-kat6a ZDB-PUB-060616-39
- unm_b953: (malformed) unm_b953<b953/b953> ZDB-PUB-061227-7
- ewsr1a: (morphology) ewsr1a<zm00260171Tg/zm00260171Tg> ZDB-PUB-150127-10; (protruding) ewsr1a<zm00260171Tg/zm00260171Tg> ZDB-PUB-150127-10
- unm_tu202: (quality) unm_tu202<tu202> ZDB-PUB-060503-2
- wls: (decreased amount) wls<c186/c186> (AB) ZDB-PUB-150628-4; (decreased amount) wls<c186/c186>; ia4Tg ZDB-PUB-150628-4; (morphology) wls<c186/c186> (AB) ZDB-PUB-150628-4
- unm_ta85d: (decreased size) unm_ta85d<ta85d/ta85d> ZDB-PUB-970210-29
- cyld: (decreased size) AB + MO1-cyld ZDB-PUB-170430-8
- zeb2b: (hypoplastic) ba2Tg + MO5-zeb2b ZDB-PUB-130322-38
- fgf20b: (decreased size) WT + MO1-fgf20b ZDB-PUB-110609-14; (decreased size) WT + MO2-fgf20b ZDB-PUB-110609-14
- uxs1: (condensed) uxs1<hi954Tg/hi954Tg>; y1Tg ZDB-PUB-120809-5
- nr2f5: (malformed) nr2f5<ci3000/ci3000> ZDB-PUB-221115-47
- si:ch211-114c12.2: (aplastic) si:ch211-114c12.2<hi37Tg/hi37Tg> ZDB-PUB-991102-1; (increased thickness) si:ch211-114c12.2<hi37Tg/hi37Tg> ZDB-PUB-040708-1
- eif2ak3: (morphology) pek<td14/td14> ZDB-PUB-970210-21
- tgfb2: (decreased length) AB + MO1-tgfb2 ZDB-PUB-111027-51; (shape) AB + MO1-tgfb2 ZDB-PUB-111027-51
- lmo2: (malformed) WIK + CRISPR2-lmo2 + CRISPR3-lmo2 + CRISPR4-lmo2 ZDB-PUB-220514-8; (malformed) WIK + CRISPR3-lmo2 ZDB-PUB-220514-8
- nkx2-3: (decreased size) TU + MO1-nkx2.3 ZDB-PUB-231201-6; (flattened) nkx2.3<bj2/bj2> (TU) ZDB-PUB-231201-6; (decreased size) TU + MO2-nkx2.3 ZDB-PUB-231201-6
- tpp1 (tripeptidyl peptidase I): (decreased size) TL + MO2-tpp1 ZDB-PUB-130423-4; (absent) tpp1<sa11/sa11> ZDB-PUB-130423-4; (absent) tpp1<hu3587/+>; tpp1<sa11/+> ZDB-PUB-130423-4; 1 more
- mfn2 (mitofusin 2): (morphology) WT + MO1-mfn2 ZDB-PUB-101027-4
- rpn2 (ribophorin II): (decreased length) rpn2<hi3583Tg/hi3583Tg> ZDB-PUB-040708-1
- cltca: (increased thickness) cltca<hi2462Tg/hi2462Tg> ZDB-PUB-040708-1
- usp5: (decreased size) AB + MO1-usp5 ZDB-PUB-170430-8
- usp39: (decreased size) AB + MO1-usp39 ZDB-PUB-170430-8
- esco2: (aplastic) WT + MO1-esco2 ZDB-PUB-110609-59
- unm_tm88e: (decreased size) unm_tm88e<tm88e/tm88e> ZDB-PUB-970210-29
- unm_ta42: (decreased size) unm_ta42<ta42/ta42> ZDB-PUB-970210-29
- jag1b: (morphology) jag1b<b1105/b1105> ZDB-PUB-100504-15
- cyld2: (decreased size) AB + MO1-cyld2 ZDB-PUB-170430-8
- ahr2 (aryl hydrocarbon receptor 2): (morphology) ahr2<hu3335/hu3335> ZDB-PUB-120117-13; (increased length) ahr2<hu3335/hu3335> ZDB-PUB-120117-13; (malformed) ahr2<osu1/osu1> (SPF 5-D) ZDB-PUB-180302-7
- yug: (hypoplastic) yug<tc1/tc1> ZDB-PUB-970210-19
- lef1: (decreased size) WT + MO2-lef1 ZDB-PUB-051019-12
- unm_tw4: (decreased size) unm_tw4<tw4/tw4> ZDB-PUB-970210-29
- barx1: (decreased size) EKW + MO1-barx1 + MO2-barx1 ZDB-PUB-080707-2; (decreased size) EKW + MO1-barx1 ZDB-PUB-080707-2; (decreased size) EKW + MO2-barx1 ZDB-PUB-080707-2
- foxi1: (malformed) foxi1<m809/m809> ZDB-PUB-990416-2; (malformed) foxi1<m271/m271> ZDB-PUB-090310-19; (decreased size) WT + MO2-foxi1 ZDB-PUB-030606-1; 1 more
- plcb3: (morphology) plcb3<th210/th210> ZDB-PUB-970210-21; (morphology) plcb3<tg203e/tg203e> ZDB-PUB-970210-21; (decreased size) plcb3<tg203e/tg203e> ZDB-PUB-970210-30
- foxg1a: (hypoplastic) foxg1a<sud24/sud24> ZDB-PUB-240222-6
- usp37 (ubiquitin specific peptidase 37): (decreased size) AB + MO1-usp37 ZDB-PUB-170430-8
- mmp9 (matrix metallopeptidase 9): (morphology) WT + MO1-mmp9 ZDB-PUB-080422-11
- six6b: (decreased size) WT + MO2-six6b ZDB-PUB-170112-6; (shortened) WT + MO2-six6b + MO4-tp53 ZDB-PUB-131119-56; (shortened) WT + MO2-six6b ZDB-PUB-131119-56
- sar1b: (malformed) AB + MO1-sar1b ZDB-PUB-150107-8
- apc: (immature) apc<hu745/hu745> ZDB-PUB-031014-8
- unm_ty103a: (decreased size) unm_ty103a<ty103a/ty103a> ZDB-PUB-970210-29
- tuba8l3: (malformed) tuba8l3<j115e1/j115e1> ZDB-PUB-100811-9
- unm_tm79c: (aplastic) unm_tm79c<tm79c/tm79c> ZDB-PUB-970210-19
- unm_ty22e: (morphology) unm_ty22e<ty22e/ty22e> ZDB-PUB-970210-21
- tbx1: (morphology) tbx1<tu285/tu285> ZDB-PUB-970210-20; (morphology) tbx1<tm208/tm208> ZDB-PUB-970210-20
- hnrnpul1: (open) hnrnpul1<ca54/ca54> ZDB-PUB-220325-12
- nkx2.2a: (decreased size) WT + MO2-nkx2.2a + MO3-nkx2.2a ZDB-PUB-070310-3; (decreased size) WT + MO2-nkx2.2a ZDB-PUB-070310-3; (decreased size) WT + MO3-nkx2.2a ZDB-PUB-070310-3
- svep1: (physical object quality) svep1<hu4767/hu4767> ZDB-PUB-170210-6
- tmem165: (truncated) WT + MO2-tmem165 ZDB-PUB-150123-8
- usp15: (decreased size) AB + MO1-usp15 ZDB-PUB-170430-8
- unm_tm9d: (decreased size) unm_tm9d<tm9d/tm9d> ZDB-PUB-970210-29
- wnt16: (deformed) wnt16<zf3561/zf3561> (AB) ZDB-PUB-210703-25; (increased length) wnt16<zf3561/zf3561> (AB) ZDB-PUB-210703-25; (protruding) wnt16<zf3561/zf3561> (AB) ZDB-PUB-210703-25
- lamc1: (decreased size) lamc1<hi2557Tg/hi2557Tg> ZDB-PUB-040708-1
- col11a1a: (decreased size) AB + MO1-col11a1a ZDB-PUB-221025-15
- sbl: (decreased size) sbl<to4/to4> ZDB-PUB-970210-29
- mmp2: (morphology) WT + MO1-mmp2 ZDB-PUB-080422-11
- mkxa: (malformed) WT + MO2-mkxa ZDB-PUB-091221-25
- ube2ib: (malformed) WT + MO1-ube2ib ZDB-PUB-061020-39; (malformed) WT + MO2-ube2ib ZDB-PUB-090828-22
- polr1c: (decreased size) polr1c<hi1124Tg/hi1124Tg> ZDB-PUB-160725-1; (agenesis) polr1c<hi1124Tg/hi1124Tg> ZDB-PUB-160315-7; (agenesis) AB + MO1-polr1c ZDB-PUB-160315-7
